Set: PMC2812385__F7
Species: Homo sapiens
Database: Harmonizome dataset PFOCR Pathway Figure Associations 2024
Description: Alternative mechanisms exist for the induction of inflammatory and apoptotic genes in the absence of the IFNA/B receptor during influenza virus infection (Pathway Figure Optical Character Recognition, )
Study: PMC2812385
Link: https://pfocr.wikipathways.org/figures/PMC2812385__F7.html
Set type: pathway
Association: protein-pathway associations extracted from figures in published literature
Measurement: association by literature curation

Genes (24):
- PML (PML nuclear body scaffold)
- NR4A1 (nuclear receptor subfamily 4 group A member 1)
- MYC (MYC proto-oncogene, bHLH transcription factor)
- IRF5 (interferon regulatory factor 5)
- EGR1 (early growth response 1)
- FOSL1 (FOS like 1, AP-1 transcription factor subunit)
- IL1B (interleukin 1 beta)
- JUNB (JunB proto-oncogene, AP-1 transcription factor subunit)
- RELA (RELA proto-oncogene, NF-kB subunit)
- HOXA13 (homeobox A13)
- STAT1 (signal transducer and activator of transcription 1)
- RELB (RELB proto-oncogene, NF-kB subunit)
- BMP2 (bone morphogenetic protein 2)
- EIF2AK2 (eukaryotic translation initiation factor 2 alpha kinase 2)
- CASP4 (caspase 4)
- MGP (matrix Gla protein)
- MDM2 (MDM2 proto-oncogene)
- ING1 (inhibitor of growth family member 1)
- BCL3 (BCL3 transcription coactivator)
- NOS2 (nitric oxide synthase 2)
- IRF7 (interferon regulatory factor 7)
- IRF1 (interferon regulatory factor 1)
- CCL2 (C-C motif chemokine ligand 2)
- MMP9 (matrix metallopeptidase 9)
